Relations of Homo sapiens IFFO2 in curated interaction databases, through Pathway Commons

IFFO2 interacts with CFAP184 (BioGRID) [PMID 33961781]; DYNLL1 (IntAct/BioGRID) [PMID 20360068, 33961781, 35271311]; DYNLL2 (BioGRID) [PMID 33961781, 35271311]; FAS (BioGRID) [PMID 34917906]; FGFR2 (IntAct/BioGRID) [PMID 28514442, 33961781]; GFAP (BioGRID) [PMID 34079125]; HNRNPH1 (BioGRID) [PMID 26760575]; LURAP1 (BioGRID) [PMID 33961781]; MAGEA9 (BioGRID) [PMID 33961781]; MAGEA9B (BioGRID) [PMID 33961781]; NIN (BioGRID) [PMID 28718761]; PPP1R13B (BioGRID) [PMID 33961781]; PRPH (BioGRID) [PMID 34079125]; RNF41 (BioGRID) [PMID 29560723]; TRIM23 (BioGRID) [PMID 35844135]; VIRMA (BioGRID) [PMID 29507755]; XRCC4 (IntAct/BioGRID) [PMID 26186194, 28514442, 33961781].